GO term: 1-alkenylglycerophosphoethanolamine O-acyltransferase activity
Species: Xenopus laevis
Database: Gene Ontology annotations
Description: Catalysis of the reaction: 1-alkenylglycerophosphoethanolamine + acyl-CoA = 1-alkenyl-2-acyl-glycerophosphoethanolamine + CoA.
Identifier: GO:0047166
Parent terms: is a acyltransferase activity, transferring groups other than amino-acyl groups
Aspect: molecular function
Evidence codes: IEA electronic annotation

Genes annotated directly (1):
- lpcat4.S (lysophosphatidylcholine acyltransferase 4 S homeolog): enables, IEA
